Organism: Pseudomonas aeruginosa PAO1
Source: Gene Ontology annotations
Aspect: biological process
Evidence codes: IBA biological aspect of ancestor; IEA electronic annotation

Genes annotated directly (3):
- PA5445 (coenzyme A transferase): involved in, IEA; IBA
- ackA: involved in, IBA
- PA5299 (hypothetical protein): involved in, IEA

GO term: acetate metabolic process
The chemical reactions and pathways involving acetate, the anion of acetic acid.
Identifier: GO:0006083
Synonyms: acetate metabolism
Parent terms: is a monocarboxylic acid metabolic process
